GO term: clathrin-coated endocytic vesicle
Species: Gallus gallus
Database: Gene Ontology annotations
Description: A clathrin-coated, membrane-bounded intracellular vesicle formed by invagination of the plasma membrane around an extracellular substance.
Identifier: GO:0045334
Parent terms: is a clathrin-coated vesicle; is a endocytic vesicle
Child terms with annotated genes: clathrin-coated endocytic vesicle membrane (10)
Aspect: cellular component
Evidence codes: IBA biological aspect of ancestor; IEA electronic annotation; ISS sequence or structural similarity

Genes annotated directly (8):
- LMBRD1 (LMBR1 domain containing 1): located in, IEA | part of, ISS
- RAB35 (RAB35, member RAS oncogene family): located in, IEA
- CEMIP (cell migration inducing hyaluronan binding protein): located in, IEA
- MYO6 (myosin VI): colocalizes with, IEA; ISS
- MYO1E (myosin IE): colocalizes with, IEA
- CLTCL1 (clathrin, heavy chain-like 1): is active in, IBA
- INPP5F (inositol polyphosphate-5-phosphatase F): is active in, IBA | located in, IEA
- CLTC (clathrin heavy chain): is active in, IBA

Further genes annotated to more specific terms (10):
- TYRP1 (tyrosinase related protein 1)
- EPS15 (epidermal growth factor receptor pathway substrate 15)
- AP2A2 (adaptor related protein complex 2 alpha 2 subunit)
- STON1 (stonin 1)
- STON2 (stonin 2)
- SLC18A3 (solute carrier family 18 member A3)
- AP2S1 (adaptor related protein complex 2 sigma 1 subunit)
- TBC1D5 (TBC1 domain family member 5)
- AP2M1 (adaptor related protein complex 2 mu 1 subunit)
- AP2B1 (adaptor related protein complex 2 beta 1 subunit)
